Organism: Homo sapiens
Source: Enrichr library Azimuth 2023
Set type: marker genes of a cell type
Resource: https://azimuth.hubmapconsortium.org/

Genes (9):
- PDZRN4 (PDZ domain containing ring finger 4)
- DGKB (diacylglycerol kinase beta)
- ACTA2 (actin alpha 2, smooth muscle)
- CARMN (cardiac mesoderm enhancer-associated non-coding RNA)
- KCNAB1 (potassium voltage-gated channel subfamily A regulatory beta subunit 1)
- LMOD1 (leiomodin 1)
- MYH11 (myosin heavy chain 11)
- MCAM (melanoma cell adhesion molecule)
- NTRK3 (neurotrophic receptor tyrosine kinase 3)

Gene set: Kidney-L3-Cortical Vascular Smooth Muscle / Pericyte
